Organism: Homo sapiens
Source: DSigDB
Evidence: PubChem bioassay activity

Targets (1):
- EHMT2 (euchromatic histone lysine methyltransferase 2): Potency 7.5193 uM

Compound: triprolidine
